# mitotic sister chromatid separation (GO:0051306)

Organism: Caenorhabditis elegans
Source: WormEnrichr library Coexpression Predicted GO Biological Process 2018
Set type: genes predicted for the term from their co-expression with genes already linked to it

Genes (95):
act-2, ani-1, apc-1, apc-17, aspm-1, atm-1, bmk-1, cdk-1, cyk-4, dna-2, drp-1, dsh-2, ect-2, efl-1, emb-5, ergo-1, fcd-2, glp-1, hcf-1, hcp-1, hcp-2, hcp-4, hcp-6, him-1, him-17,
hira-1, hsr-9, htp-3, icp-1, ifet-1, imb-2, immt-2, isw-1, K12D12.5, klp-18, klp-19, let-99, lex-1, lin-5, mcm-10, mcm-4, mcm-7, mel-28, mes-4, mre-11, msh-2, msh-6, mus-101, mut-7, nasp-2,
nmy-2, nop-1, npp-10, npp-14, npp-15, npp-21, npp-3, npp-5, npp-6, npp-8, orc-1, par-4, pash-1, phf-10, plk-1, pold-1, pole-1, prg-1, prp-8, rga-3, rnr-1, rod-1, rpn-2, scc-1, set-9,
sftb-1, skp-1, smc-4, smgl-2, snrp-200, spd-2, spd-5, spt-16, T16G12.6, T19H12.2, tba-2, tim-1, ubq-1, ubr-5, ulp-2, wee-1.3, Y57A10A.31, zen-4, zyg-12, zyg-9
